GO term: UDP-alpha-D-glucose metabolic process
Species: Xenopus laevis
Database: Gene Ontology annotations
Description: The chemical reactions and pathways involving UDP-alpha-D-glucose, a substance composed of alpha-D-glucose in glycosidic linkage with uridine diphosphate.
Identifier: GO:0006011
Synonyms: UDP-glucose metabolism
Parent terms: is a nucleotide-sugar metabolic process
Aspect: biological process
Evidence codes: IEA electronic annotation

Genes annotated directly (2):
- ugp2.L (UDP-glucose pyrophosphorylase 2 L homeolog): acts upstream of or within, IEA
- ugp2.S (UDP-glucose pyrophosphorylase 2 S homeolog): acts upstream of or within, IEA
